Structure: kidney cortex peritubular capillary
Species: Mus musculus
Database: Alliance of Genome Resources curated wild-type expression
Identifier: EMAPA:37488
Parent terms: part of renal cortex
Aspect: anatomical structure

Genes expressed here (1):
- Esm1 (endothelial cell-specific molecule 1): (TS28, RNA in situ) PMID:16956626
